microRNA set: myotome development (GO:0061055)
Species: Mus musculus
Database: miEAA, GO Annotations indirect mature

microRNAs (29):
- mmu-miR-297c-5p
- mmu-miR-222-3p
- mmu-miR-30d-5p
- mmu-miR-329-3p
- mmu-miR-362-3p
- mmu-miR-759
- mmu-miR-30e-5p
- mmu-miR-466i-3p
- mmu-miR-466l-5p
- mmu-miR-297b-5p
- mmu-miR-384-5p
- mmu-miR-3082-5p
- mmu-miR-30b-5p
- mmu-miR-1928
- mmu-miR-466i-5p
- mmu-miR-466p-5p
- mmu-miR-221-3p
- mmu-miR-1187
- mmu-miR-466e-5p
- mmu-miR-30c-5p
- mmu-miR-466d-5p
- mmu-miR-665-3p
- mmu-miR-466k
- mmu-miR-30a-5p
- mmu-miR-540-3p
- mmu-miR-543-3p
- mmu-miR-297a-5p
- mmu-miR-694
- mmu-miR-466a-5p
